Gene set: mir802
Organism: Homo sapiens
Source: Harmonizome dataset GeneRIF Biological Term Annotations
Set type: biological term
Association: gene-biological term associations from literature-supported statements describing functions of genes
Measurement: association by literature curation
microRNA 802. microRNAs (miRNAs) are short (20-24 nt) non-coding RNAs that are involved in post-transcriptional regulation of gene expression in multicellular organisms by affecting both the stability and translation of mRNAs. miRNAs are transcribed by RNA polymerase II as part of capped and polyadenylated primary transcripts (pri-miRNAs) that can be either protein-coding or non-coding. The primary transcript is cleaved by the Drosha ribonuclease III enzyme to produce an approximately 70-nt stem-loop precursor miRNA (pre-miRNA), which is further cleaved by the cytoplasmic Dicer ribonuclease to generate the mature miRNA and antisense miRNA star (miRNA*) products. The mature miRNA is incorporated into a RNA-induced silencing complex (RISC), which recognizes target mRNAs through imperfect base pairing with the miRNA and most commonly results in translational inhibition or destabilization of the target mRNA. The RefSeq represents the predicted microRNA stem-loop. [provided by RefSeq, Sep 2009] (NCBI Entrez Gene Database, 768219)

Genes (2):
- MIR802 (microRNA 802)
- AGTR1 (angiotensin II receptor type 1)
